# MSaapaapa

Organism: Caenorhabditis elegans
Source: WormBase anatomy annotations

embryonic cell

Genes expressed here (2):
- egl-18 (Putative transcription factor egl-18): WBPaper00004833
- elt-6 (Transcription factor elt-6): WBPaper00004833

Genes expressed here: enriched, WBPaper00061340 (300):
T06C12.14, T25E12.16, tbc-6, ntl-2.2, dex-1, zig-4, T19H12.6, egc-1, ZK512.1, gpa-15, brd-1, bub-1, C06B8.7, nhr-103, rba-1, cdk-1, Y49E10.10, K07B1.4, dnj-28, nhr-49, F44E2.4, fig-1, F09F9.3, F26E4.7, air-2,
clc-4, ham-1, msrp-7, Y66D12A.24, egl-46, M163.7, his-32, his-24, pdi-1, lido-7, F19F10.1, tsp-17, egl-44, gst-25, Y34D9A.7, rbm-3.2, ZK863.8, polk-1, K08E4.2, C51E3.10, nhr-136, shc-2, dph-1, ZK1053.3, hil-5,
Y39F10C.1, T15H9.5, M199.7, pha-4, F26F2.8, eef-2, Y9D1A.2, R07B1.9, ced-11, ctf-8, T27F7.12, hst-3.2, tag-52, Y62F5A.9, Y54G9A.9, fbxl-2, mis-12, cpsf-2, ska-3, latd-1, T09A12.1, R12E2.8, rmh-2, dnj-27, K11G12.6,
C05D10.4, R05D3.8, efl-3, ZK643.2, EEED8.2, ugt-57, Y9D1A.1, pdi-3, ZK836.3, memb-1, R12B2.3, fzr-1, kup-1, bam-2, exo-1, ptrg-1, T14G8.3, ztf-11, F56D2.3, lin-17, F35D11.4, sym-2, atf-2, R12B2.2, trm-2A,
spd-5, smrn-1, tag-151, gla-3, F35E8.2, C29E4.12, F28B4.4, cdc-25.1, nhr-66, fbxc-33, rfc-2, hil-3, Y61A9LA.7, F56C9.8, C01G10.15, col-99, W09D6.1, mig-13, ctps-1, mut-7, dot-1.4, rfc-3, ran-3, ogdh-2, C25F6.6,
cutl-28, pdi-6, K10D3.4, cyn-10, tbck-1, cks-1, irld-17, pqn-88, sas-6, erh-2, C45B11.6, T10F2.2, K06H7.2, F46C3.7, F53B3.3, magu-2, F17A9.4, nhr-42, ina-1, kbp-2, his-60, C40A11.6, his-3, sfxn-1.5, B0310.6,
Y50D4B.2, sod-4, R05D7.7, R05G6.3, alkb-8, plx-2, D1086.5, F38B6.3, pqn-25, nsph-4.2, R05G6.9, smf-1, rig-3, T27E4.5, sma-4, R09D1.12, B0507.1, cutl-11, mpst-3, pir-1, cya-1, Y71A12B.8, M163.1, tsp-13, F41E7.9,
F01F1.15, Y69A2AR.28, mob-3, fbxb-21, wapl-1, mzt-1, K08F4.3, pif-1, cdh-3, F49B2.6, knl-2, rbg-3, cus-2, F56B3.11, plpr-1, zmp-2, pros-1, hmg-20, sdz-1, cmt-1, C14B1.2, T02C1.2, hlh-2, his-31, T19C9.8,
B0285.3, K06B4.4, T09F3.4, eak-4, plk-1, F54F11.1, sws-1, exc-7, C25E10.11, nhr-56, F54E7.9, lon-2, eng-1, F56D2.2, algn-7, F55A4.7, F28F5.4, C54E4.4, K11D12.12, C50F2.2, gfl-1, fipr-8, snx-27, nhr-173, B0244.9,
srz-79, C15C7.6, cdc-14, Y51H7C.10, hlh-6, K01C8.2, fbxb-30, F53B2.5, brf-1, C37A5.7, npr-8, jtr-1, F23A7.4, B0564.2, F26F4.8, nsph-4.1, frm-2, F49E11.2, Y73F8A.13, T09A12.8, him-10, citk-2, JC8.7, F40G9.15, algn-13,
hsp-3, cars-1, hil-2, crld-1, arrd-4, wrm-1, tsp-16, trpp-4, ugt-64, W04A8.3, sgo-1, pygo-1, mcm-4, mtig-1, nac-2, T02E9.5, T12G3.4, ZK899.2, F54C9.3, src-2, ndc-80, nhr-162, enpl-1, cest-17, Y47G6A.31,
C14B9.2, lat-1, npr-22, F53H1.4, grl-11, unc-116, F07C4.11, JC8.4, lgc-27, T28F4.4, Y82E9BR.19, gadr-3, ska-1, ergi-1, F14B4.1, F40F4.7, Y59C2A.2, rom-1, H20J04.6, pole-2, msh-6, clec-187, C05D9.9, C04A2.15, hlh-3

Identifier: WBbt:0006494
Parent terms: is a embryonic cell
